Organism: Saccharomyces cerevisiae S288C
Source: Saccharomyces Genome Database phenotype annotations

Genes whose perturbation gives this phenotype (1):
- FMP30 (N-acetylphosphatidylethanolamine-hydrolyzing phospholipase D): null, classical genetics PMID:15878693

Phenotype: chemical compound accumulation: decreased (N-(long-chain-acyl)ethanolamine)
Parent terms: is a chemical compound accumulation: decreased
